Organism: Xenopus tropicalis
Source: Gene Ontology annotations
Aspect: molecular function
Evidence codes: IEA electronic annotation

Genes annotated directly (1):
- trmt10c (tRNA methyltransferase 10C, mitochondrial RNase P subunit): enables, IEA

GO term: tRNA (adenine(9)-N1)-methyltransferase activity
Catalysis of the reaction: adenosine(9) in tRNA + S-adenosyl-L-methionine = H+ + N(1)-methyladenosine(9) in tRNA + S-adenosyl-L-homocysteine.
Identifier: GO:0160106
Synonyms: tRNA (adenine(9)-N(1))-methyltransferase activity; tRNA m(1)A(9)-methyltransferase; tRNA(m(1)G(9)/m(1)A(9))-methyltransferase
Parent terms: is a tRNA (adenine) methyltransferase activity
